Set: TCR signaling
Species: Homo sapiens
Database: Harmonizome dataset Reactome Pathways 2024
Link: https://reactome.org/PathwayBrowser/#/R-HSA-202403
Set type: pathway
Association: protein-pathway associations from curated pathways
Measurement: association by literature curation

Genes (107):
PSMD2 CD3G PAK1 UBC PSMB2 PSMD6 HLA-DRB4 PIK3CA UBE2D1 NCK1 SKP1 UBB PTEN PSMB6 TRAF6 TRAT1 PTPRC CD3E HLA-DQB1 ZAP70 HLA-DRB1 SEM1 UBA52 PSMC2 PSMA1
PSMA2 PSMA4 UBE2V1 PSMD13 CSK MAP3K7 EVL BCL10 PTPN22 NFKBIA PSMC4 PSMA5 CD247 ITK PSMC6 PSMC3 HLA-DPA1 PSMD1 PAK3 HLA-DQA1 PAK2 UBE2D2 PSMB1 FYB1 CD3D
PIK3R1 UBE2N PSMB3 LAT PIK3R2 RIPK2 HLA-DRB3 CARD11 IKBKG PSMC5 CD101 PSMA3 HLA-DQA2 MALT1 PSMD12 PSMA7 GRAP2 CHUK LCK PSMD8 CDC34 CUL1 PSMD7 PRKCQ TAB2
PTPRJ LCP2 ENAH PLCG1 WAS PSMB5 PSMC1 PSMD3 PSMB4 PIK3CB RPS27A VASP NCOR2 BTRC HLA-DRA PDPK1 HLA-DPB1 NFKB1 PSMD14 CD4 PAG1 HLA-DQB2 HLA-DRB5 PSMD11 PLCG2
RELA IKBKB ADRM1 PSMB7 INPP5D FBXW11 PSMA6
